Organism: Homo sapiens
Source: miEAA, miRPathDB GO Molecular function mature

microRNAs (1):
hsa-miR-214-3p

microRNA set: leucine zipper domain binding
